# GW-5074

Organism: Homo sapiens
Source: Harmonizome dataset LINCS KinomeScan Kinase Inhibitor Targets
Set type: small molecule
Association: kinase-small molecule associations by percent inhibition of kinase by small molecule
Measurement: chemical bioactivity

Genes (33):
- PI4KB (phosphatidylinositol 4-kinase beta)
- RAF1 (Raf-1 proto-oncogene, serine/threonine kinase)
- GAK (cyclin G associated kinase)
- DAPK2 (death associated protein kinase 2)
- PIM3 (Pim-3 proto-oncogene, serine/threonine kinase)
- PIM2 (Pim-2 proto-oncogene, serine/threonine kinase)
- MYO3A (myosin IIIA)
- STK17A (serine/threonine kinase 17a)
- DAPK3 (death associated protein kinase 3)
- TNIK (TRAF2 and NCK interacting kinase)
- PIM1 (Pim-1 proto-oncogene, serine/threonine kinase)
- HUNK (hormonally up-regulated Neu-associated kinase)
- MINK1 (misshapen like kinase 1)
- CSNK2A2 (casein kinase 2 alpha 2)
- STK3 (serine/threonine kinase 3)
- FLT3 (fms related receptor tyrosine kinase 3)
- CSNK2A1 (casein kinase 2 alpha 1)
- MAP4K4 (mitogen-activated protein kinase kinase kinase kinase 4)
- MAPK7 (mitogen-activated protein kinase 7)
- AAK1 (AP2 associated kinase 1)
- CIT (citron rho-interacting serine/threonine kinase)
- DAPK1 (death associated protein kinase 1)
- HIPK2 (homeodomain interacting protein kinase 2)
- SRPK3 (SRSF protein kinase 3)
- HIPK3 (homeodomain interacting protein kinase 3)
- MYO3B (myosin IIIB)
- BMPR1B (bone morphogenetic protein receptor type 1B)
- CAMKK2 (calcium/calmodulin dependent protein kinase kinase 2)
- AURKB (aurora kinase B)
- BMP2K (BMP2 inducible kinase)
- TGFBR1 (transforming growth factor beta receptor 1)
- PIK3C2B (phosphatidylinositol-4-phosphate 3-kinase catalytic subunit type 2 beta)
- PIP4K2B (phosphatidylinositol-5-phosphate 4-kinase type 2 beta)
